ZSCAN32 (zinc finger and SCAN domain containing 32)
Homo sapiens, TransmiR v3, ChIP-seq

Level 1: binding at a predicted promoter (7):
hsa-mir-11401, hsa-mir-12119, hsa-mir-12136, hsa-mir-4751, hsa-mir-5087, hsa-mir-6846, hsa-mir-8063

Level 2: binding at a promoter supported by high-throughput data (1):
hsa-mir-612
